TG(22:2(13Z,16Z)/16:0/22:5(7Z,10Z,13Z,16Z,19Z))
Homo sapiens, Harmonizome dataset HMDB Metabolites of Enzymes

Link: http://www.hmdb.ca/metabolites/HMDB54368
Set type: metabolite
Association: protein-metabolite associations by manual literature curation
Measurement: association by literature curation

Genes (34):
- APOA1 (apolipoprotein A1)
- APOA4 (apolipoprotein A4)
- APOA5 (apolipoprotein A5)
- APOB (apolipoprotein B)
- APOC3 (apolipoprotein C3)
- APOE (apolipoprotein E)
- CD36 (CD36 molecule (CD36 blood group))
- CEL (carboxyl ester lipase)
- CES1 (carboxylesterase 1)
- CETP (cholesteryl ester transfer protein)
- CPT1A (carnitine palmitoyltransferase 1A)
- CPT1B (carnitine palmitoyltransferase 1B)
- CPT2 (carnitine palmitoyltransferase 2)
- DGAT1 (diacylglycerol O-acyltransferase 1)
- DGAT2 (diacylglycerol O-acyltransferase 2)
- LIPA (lipase A, lysosomal acid type)
- LIPC (lipase C, hepatic type)
- LIPE (lipase E, hormone sensitive type)
- LIPF (lipase F, gastric type)
- LIPG (lipase G, endothelial type)
- LPL (lipoprotein lipase)
- MGLL (monoglyceride lipase)
- MOGAT1 (monoacylglycerol O-acyltransferase 1)
- MOGAT2 (monoacylglycerol O-acyltransferase 2)
- MOGAT3 (monoacylglycerol O-acyltransferase 3)
- MTTP (microsomal triglyceride transfer protein)
- P4HB (prolyl 4-hydroxylase subunit beta)
- PLB1 (phospholipase B1)
- PNLIP (pancreatic lipase)
- PNLIPRP1 (pancreatic lipase related protein 1)
- PNLIPRP2 (pancreatic lipase related protein 2 (gene/pseudogene))
- PNPLA3 (patatin like domain 3, 1-acylglycerol-3-phosphate O-acyltransferase)
- PNPLA4 (patatin like domain 4, phospholipase and triacylglycerol lipase)
- SLC27A1 (solute carrier family 27 member 1)
